Organism: Homo sapiens
Source: Enrichr library DisGeNET
Set type: genes associated with a disease
Resource: https://www.disgenet.org

Genes (41):
- RPL11 (ribosomal protein L11)
- ZNF335 (zinc finger protein 335)
- FAM20C (FAM20C golgi associated secretory pathway kinase)
- NBN (nibrin)
- ARID1B (AT-rich interaction domain 1B)
- CDC45 (cell division cycle 45)
- CHD7 (chromodomain helicase DNA binding protein 7)
- FGFR3 (fibroblast growth factor receptor 3)
- FGFR2 (fibroblast growth factor receptor 2)
- NFIX (nuclear factor I X)
- FGF8 (fibroblast growth factor 8)
- ZMPSTE24 (zinc metallopeptidase STE24)
- HOXD13 (homeobox D13)
- WNT3 (Wnt family member 3)
- DHODH (dihydroorotate dehydrogenase (quinone))
- TTF2 (transcription termination factor 2)
- SALL4 (spalt like transcription factor 4)
- CHDH (choline dehydrogenase)
- SEMA3E (semaphorin 3E)
- NIPBL (NIPBL cohesin loading factor)
- POLR1A (RNA polymerase I subunit A)
- ALDH1A3 (aldehyde dehydrogenase 1 family member A3)
- POR (cytochrome p450 oxidoreductase)
- PTPN14 (protein tyrosine phosphatase non-receptor type 14)
- RDH10 (retinol dehydrogenase 10)
- USP9X (ubiquitin specific peptidase 9 X-linked)
- TXNL4A (thioredoxin like 4A)
- LMNA (lamin A/C)
- SPINT2 (serine peptidase inhibitor, Kunitz type 2)
- FGFR1 (fibroblast growth factor receptor 1)
- FOXE1 (forkhead box E1)
- EFTUD2 (elongation factor Tu GTP binding domain containing 2)
- SMCHD1 (structural maintenance of chromosomes flexible hinge domain containing 1)
- TP63 (tumor protein p63)
- TCTN3 (tectonic family member 3)
- SHH (sonic hedgehog signaling molecule)
- IGBP1 (immunoglobulin binding protein 1)
- PTH1R (parathyroid hormone 1 receptor)
- MED12 (mediator complex subunit 12)
- POLR1D (RNA polymerase I and III subunit D)
- PTDSS1 (phosphatidylserine synthase 1)

Set: Choanal Atresia
